mitochondrial morphology: normal
Candida albicans SC5314, Candida Genome Database phenotype annotations

The size, shape, or appearance of the mitochondria.

Genes whose perturbation gives this phenotype (2):
- CFL1 (Cfl1p): null, homozygous diploid, classical genetics, fdoes not exhibit defects in Fe-S enzyme maturation PMID:39529282
- SMF11: null, homozygous diploid, classical genetics, fdoes not exhibit defects in Fe-S enzyme maturation PMID:39529282
